Set: myf5
Organism: Homo sapiens
Source: Harmonizome dataset GeneRIF Biological Term Annotations
Set type: biological term
Association: gene-biological term associations from literature-supported statements describing functions of genes
Measurement: association by literature curation
myogenic factor 5.  (NCBI Entrez Gene Database, 4617)

Genes (8):
- DUX4L1 (double homeobox 4 like 1 (pseudogene))
- FOXE1 (forkhead box E1)
- MYF5 (myogenic factor 5)
- MYF6 (myogenic factor 6)
- MYOD1 (myogenic differentiation 1)
- MYOG (myogenin)
- PAX3 (paired box 3)
- PITX2 (paired like homeodomain 2)
